# regulation of filopodium assembly

Organism: Canis lupus familiaris
Source: Gene Ontology annotations
Aspect: biological process
Evidence codes: IBA biological aspect of ancestor; IEA electronic annotation; ISS sequence or structural similarity

Any process that modulates the frequency, rate or extent of the assembly of a filopodium, a thin, stiff protrusion extended by the leading edge of a motile cell such as a crawling fibroblast or amoeba, or an axonal growth cone.

Genes annotated directly (2):
- ABITRAM (actin binding transcription modulator): involved in, IBA; IEA
- CDC42 (cell division cycle 42): involved in, ISS; IBA

Genes annotated directly: involved in, IBA (4):
- A0A8I3P5T9
- GPM6A (glycoprotein M6A)
- LOC119866928 (cell division control protein 42 homolog)
- LOC403934 (cell division cycle 42)

Genes annotated directly: involved in, IEA (5):
- DMTN (dematin actin binding protein)
- MYO10 (myosin X)
- RAB17 (RAB17, member RAS oncogene family)
- RAB5A (RAB5A, member RAS oncogene family)
- TRPM2 (transient receptor potential cation channel subfamily M member 2)

Further genes annotated to more specific terms (12):
- ARAP1 (ArfGAP with RhoGAP domain, ankyrin repeat and PH domain 1)
- CAPZB (capping actin protein of muscle Z-line subunit beta)
- CCL21 (C-C motif chemokine ligand 21)
- DOCK11 (dedicator of cytokinesis 11)
- MIEN1 (migration and invasion enhancer 1)
- MYO3A (myosin IIIA)
- MYO3B (myosin IIIB)
- NEURL1 (neuralized E3 ubiquitin protein ligase 1)
- NRP1 (neuropilin 1)
- PALM (paralemmin)
- PRKCD (protein kinase C delta)
- RALA (RAS like proto-oncogene A)

Identifier: GO:0051489
Synonyms: regulation of filopodia biosynthesis; regulation of filopodia formation; regulation of filopodium formation
Parent terms: is a regulation of plasma membrane bounded cell projection assembly
Regulates: regulates filopodium assembly
Child terms with annotated genes: negative regulation of filopodium assembly (2); positive regulation of filopodium assembly (11)
